Organism: Homo sapiens
Source: Alliance of Genome Resources disease annotations
Evidence codes: IAGP association of genotype and phenotype

Associated genes (1):
- COX6B1 (cytochrome c oxidase subunit 6B1): implicated, IAGP

Disease: mitochondrial complex IV deficiency nuclear type 7
A COX deficiency, benign infantile mitochondrial myopathy that has material basis in homozygous mutation in the COX6B1 gene on chromosome 19q13.12.
Identifier: DOID:0070494
Synonyms: MC4DN7
Parent terms: is a autosomal recessive disease; is a COX deficiency, benign infantile mitochondrial myopathy
